GO term: negative regulation of homophilic cell adhesion
Species: Drosophila melanogaster
Database: Gene Ontology annotations
Description: Any process that stops, prevents or reduces the frequency, rate or extent of homophilic cell adhesion.
Identifier: GO:1903386
Synonyms: down regulation of homophilic cell adhesion; down-regulation of homophilic cell adhesion; downregulation of homophilic cell adhesion
Parent terms: is a negative regulation of cell-cell adhesion; is a regulation of homophilic cell adhesion
Regulates: negatively regulates homophilic cell-cell adhesion
Aspect: biological process
Evidence codes: IGI genetic interaction

Genes annotated directly (1):
- Lar (Leukocyte-antigen-related-like): involved in, IGI with bdl PMID:24174674
